Organism: Mus musculus
Source: Mouse Genome Informatics, Mammalian Phenotype annotations of single-gene genotypes
Further genes annotated only to more specific terms: 958

Genes whose perturbation gives this phenotype (209):
- Adra2b: Adra2b<tm1Gsb>/Adra2b<tm1Gsb> PMID:8670422
- Adrm1: Adrm1<Gt(OST128063)Lex>/Adrm1<Gt(OST128063)Lex> PMID:21048919
- Aimp2: Aimp2<Gt(OST7994)Lex>/Aimp2<Gt(OST7994)Lex> PMID:12060739
- Aktip: Aktip<tm1a(EUCOMM)Hmgu>/Aktip<tm1a(EUCOMM)Hmgu> PMID:29635765
- Angptl4: Angptl4<Gt(OST352973)Lex>/Angptl4<Gt(OST352973)Lex> PMID:17609370; Angptl4<tm1Lex>/Angptl4<tm1Lex> PMID:17609370
- Ap3b1: Ap3b1<pe>/Ap3b1<pe>
- Ap3d1: Ap3d1<mh>/Ap3d1<mh> PMID:6736600
- Apob (apolipoprotein B): Apob<tm5Sgy>/Apob<tm5Sgy> PMID:9852051
- Arg1: Arg1<tm1.1Pmu>/Arg1<tm1.1Pmu> PMID:18978793
- Arhgap1: Arhgap1<tm1Yizh>/Arhgap1<tm1Yizh> PMID:16157885
- Arid5b: Arid5b<Gt(ROSA)75Sor>/Arid5b<Gt(ROSA)75Sor> PMID:17143286
- Ass1: Ass1<fold>/Ass1<fold>
- Atf2: Atf2<tm1Glm>/Atf2<+> PMID:8538792
- Atp7a: Atp7a<Mo-vbr>/Y PMID:9147646; Atp7a<Mo-dp2>/Atp7a<+>; Atp7a<Mo-brJ>/Y PMID:8640230; 1 more
- Atp7b: Atp7b<tx>/Atp7b<tx> PMID:6863890
- Atp8a2: Atp8a2<agil-3J>/Atp8a2<agil-3J>
- Bag3: Bag3<Gt(OST16086)Lex>/Bag3<Gt(OST16086)Lex> PMID:16936253
- Baz1b: Baz1b<MommeD10>/Baz1b<MommeD10> PMID:19099580
- Bhd: Bhd/Y
- Bmp4 (bone morphogenetic protein 4): Bmp4<tm3Blh>/Bmp4<tm3Blh> PMID:11857779
- Ca4: Car4<tm1Sly>/Car4<tm1Sly> PMID:16260723
- can: can/can PMID:5548212
- Canx: Canx<tm1.1Den>/Canx<tm1.1Den> PMID:12370287
- Cask: Cask<Tg(Bnlf1)1Wln>/Cask<Tg(Bnlf1)1Wln> PMID:8494785
- cb: cb/cb
- Cbl: Cbl<tm1Wlan>/Cbl<tm1Wlan> PMID:12591907
- Cdk4: Cdk4<tm1Bbd>/Cdk4<tm1Bbd> PMID:10319860
- Cdk5rap2: Cdk5rap2<an>/Cdk5rap2<an> PMID:4596202
- Chd2: Chd2<Gt(RRBO46)Byg>/Chd2<Gt(RRBO46)Byg> PMID:19137022
- Chd7: Chd7<Whi>/Chd7<+> PMID:16207732; Chd7<Flo>/Chd7<+> PMID:16207732; Chd7<Gt(S20-7E1)Sor>/Chd7<+> PMID:17334657
- Cited2: Cited2<tm1Bha>/Cited2<+> PMID:18440989
- cl: cl/cl
- Clps: Clps<tm1Lowe>/Clps<tm1Lowe> PMID:11751900; Clps<tm1Lowe>/Clps<tm1Lowe> PMID:19622781
- Cngb1 (cyclic nucleotide gated channel beta 1): Cngb1<tm1.1Biel>/Cngb1<tm1.1Biel> PMID:15634774
- Col7a1: Col7a1<tm1Lbt>/Col7a1<tm1Lbt> PMID:18382769
- Creb1 (cAMP responsive element binding protein 1): Creb1<tm1Gsc>/Creb1<tm1Gsc> PMID:8202542
- Crebbp: Crebbp<Gt(U-San)112Imeg>/Crebbp<+> PMID:9949198; Crebbp<tm1Reck>/Crebbp<+> PMID:14517255
- Crsl: Crsl/Crsl<+> PMID:16207732
- Csf1r: Csf1r<tm1Ers>/Csf1r<tm1Ers> PMID:11756160
- Csrnp1: Csrnp1<Gt(ROSA)80Sor>/Csrnp1<Gt(ROSA)80Sor> PMID:17143286
- Cux1: Cux1<tm2Ejn>/Cux1<tm2Ejn> PMID:11839809
- Cyp1a2: Cyp1a2<tm1Gonz>/Cyp1a2<tm1Gonz> PMID:7761462
- Cyp24a1: Cyp24a1<tm1Star>/Cyp24a1<tm1Star> PMID:10423037
- Cys1: Cys1<cpk>/Cys1<cpk> PMID:8800407
- Dab1: Dab1<scm>/Dab1<scm> PMID:8875886
- Dbh: Dbh<tm2(Th)Rpa>/Dbh<tm2(Th)Rpa> PMID:8548806
- Del(7Ube3a-Snrpn)1Alb: Del(7Ube3a-Snrpn)1Alb/+ PMID:10400982
- Dh: Dh/Dh PMID:14444358; Dh/Dh<+>
- Dlk1: Dlk1<tm1.2Jvs>/Dlk1<+> PMID:23059197
- Dmbx1: Dmbx1<tm1Bhr>/Dmbx1<tm1Bhr> PMID:15314164; Dmbx1<tm2Bhr>/Dmbx1<tm2Bhr> PMID:15314164; Dmbx1<tm1Aoh>/Dmbx1<tm1Aoh> PMID:16845469; 2 more
- Dnah5: Dnah5<Tg1Htz>/Dnah5<Tg1Htz> PMID:11912187
- Dnai1: Dnai1<b2b284Clo>/Dnai1<b2b284Clo> PMID:24306492
- Dok7: Dok7<tm2Yyam>/Dok7<tm2Yyam> PMID:25237101
- Dst: Dst<Tg4>/Dst<Tg4> PMID:3138544; Dst<dt-32J>/Dst<dt-32J>; Dst<Tg4>/Dst<Tg4> PMID:24381311
- Dusp6: Dusp6<tm1Sms>/Dusp6<tm1Sms> PMID:17164422; Dusp6<tm1Sms>/Dusp6<+> PMID:17164422
- Edaradd: Edaradd<cr>/Edaradd<cr> PMID:1166079
- Ednrb (endothelin receptor type B): Ednrb<s-l>/Ednrb<s-l> PMID:5917257
- Efna5: Efna5<tm1Ddmo>/Efna5<tm1Ddmo> PMID:11089974
- Eif2ak3: Eif2ak3<tm1Dron>/Eif2ak3<tm1Dron> PMID:11430819
- eob: eob/eob PMID:3149245
- Ep300: Ep300<Plt6>/Ep300<Plt6> PMID:18684867
- Eri1: Eri1<tm1.2Anse>/Eri1<tm1.2Anse> PMID:18438418
- exf: exf/exf PMID:131843
- F3: F3<tm1Dwr>/F3<+> PMID:15961065
- Fermt3: Fermt3<tm2.2Ref>/Fermt3<tm2.2Ref> PMID:23980064
- Fgf15: Fgf15<tm1Sms>/Fgf15<tm1Sms> PMID:15789410; Fgf15<tm1Sms>/Fgf15<+> PMID:15789410
- Fgf3: Fgf3<tm2Mrc>/Fgf3<tm2Mrc> PMID:8223243; Fgf3<tm1.1Sms>/Fgf3<tm1.1Sms> PMID:17855431
- Fgf8: Fgf8<tm2.1Jyhl>/Fgf8<tm2.1Jyhl> PMID:19968985
- Fgf9: Fgf9<tm1Zgwg>/Fgf9<tm1Zgwg> PMID:28169396
- Flg: Flg<ft>/Flg<ft> PMID:4557539
- Flt4: Flt4<Chy>/Flt4<+> PMID:11592985
- Foxa2: Foxa2<tm1Jrt>/Foxa2<+> PMID:8069909
- Foxl2: Foxl2<tm4(cre)Tre>/Foxl2<tm4(cre)Tre> PMID:20005806
- Foxp3: Foxp3<sf>/0 PMID:16590412; Foxp3<sf>/Y PMID:16590412
- Gabra1: Gabra1<tm1.1Mjga>/Gabra1<tm1.1Mjga> PMID:26054439; Gabra1<tm1.1Geh>/Gabra1<tm1.1Mjga> PMID:26054439
- Gabra2: Gabra2<tm1Dns>/Gabra2<tm1Dns> PMID:18313124
- Gabrd: Gabrd<tm1Geh>/Gabrd<tm1Geh> PMID:10536021
- Gamt: Gamt<tm1Isb>/Gamt<tm1Isb> PMID:15028668
- Gck: Gck<Rgsc210>/Gck<Rgsc210> PMID:15102714; Gck<Rgsc702>/Gck<Rgsc702> PMID:15102714; Gck<m1Rge>/Gck<m1Rge> PMID:19952346
- Gdf6: Gdf6<tm1Lex>/Gdf6<tm1Lex>
- gem224: gem224/gem224
- gem225: gem225/gem225
- Gli3: Gli3<Pdn>/Gli3<Pdn> PMID:7202526; Gli3<Mos1>/Gli3<Xt-J> PMID:18397875
- Glra1: Glra1<spd-ot>/Glra1<spd-ot> PMID:11742725
- Gnas: Gnas<tm1Kel>/Gnas<+> PMID:15273686
- Grid2: Grid2<ho-cpr>/Grid2<ho-cpr>
- Gt(MS-2.111)Pgr: Gt(MS-2.111)Pgr/Gt(MS-2.111)Pgr PMID:9626507
- Gusb: Gusb<tm1Sly>/Gusb<tm1Sly> PMID:12403825
- Hba: Hba<th-J>/Hba<+> PMID:6950407; Hba<b2(th)>/Hba<+> PMID:6950407; Hba<b3(th)>/Hba<+> PMID:6950407
- Hbb-b1: Hbb-b1<MommeD7>/Hbb-b1<MommeD7> PMID:19099580
- Hbegf: Hbegf<tm1Dcl>/Hbegf<tm1Dcl> PMID:12773386
- Hoxc13: Hoxc13<N>/Hoxc13<N> PMID:7000960
- hpc: hpc/hpc
- hy1: hy1/hy1 PMID:16577489
- Hydin: Hydin<hyrh>/Hydin<hyrh>; Hydin<hy3>/Hydin<hy3> PMID:18250199
- Ifih1: Ifih1<Rgsc422>/Ifih1<Rgsc422> PMID:24530055
- Il6st: Il6st<tm1Kish>/Il6st<tm1Kish> PMID:10205167
- Ins2: Ins2<Akita>/Ins2<Akita> PMID:9593767
- Insr: Insr<tm1Jja>/Insr<tm1Jja> PMID:12459269
- Invs: Invs<inv>/Invs<inv> PMID:15213262
- Irs1: Irs1<smla>/Irs1<smla> PMID:20837540
- Jam3: Jam3<tm1Rha>/Jam3<tm1Rha> PMID:15372036
- Kcna2: Kcna2<Pgu>/Kcna2<Pgu> PMID:20696761
- Kdm6b: Kdm6b<tm1Iwam>/Kdm6b<tm1Iwam> PMID:23967333
- Kit: Kit<W-pw>/Kit<W-pw>; Kit<W-f>/Kit<W-f> PMID:469229; Kit<Whc1>/Kit<Whc1> PMID:17612398; 4 more
- Kitl: Kitl<Sl-30R>/Kitl<Sl-30R> PMID:12242245; Kitl<Sl-13H>/Kitl<Sl-13H>; Kitl<Sl-15H>/Kitl<Sl-15H>
- Krd: Krd/Krd<+> PMID:7835879
- l4Jus29: l4Jus29/l4Jus29 PMID:19267930
- Large1: Large1<enr-Tg(MbpReg)36Pop>/Large1<enr-Tg(MbpReg)36Pop> PMID:7506762
- Lbr: Lbr<ic>/Lbr<ic>
- Lfng: Lfng<tm1Rjo>/Lfng<tm1Rjo> PMID:19479951
- Lipi: Lipi<lpd1>/Lipi<lpd1> PMID:9499429
- Lmf1: Lmf1<cld>/Lmf1<cld> PMID:6857276
- Lmx1a: Lmx1a<dr-J>/Lmx1a<dr-J> PMID:10842066
- Lnpk: Lnpk<Ul>/Lnpk<Ul> PMID:8978061; Lnpk<Ul>/Lnpk<+> PMID:8978061
- Lrrc7: Lrrc7<Tg(Myl2-TSPYL)1Sich>/Lrrc7<Tg(Myl2-TSPYL)1Sich> PMID:31582721
- Mark3: Mark3<tm1Hpw>/Mark3<tm1Hpw> PMID:20733003
- Mcidas: Mcidas<em1Sroy>/Mcidas<em1Sroy> PMID:30877126
- Mef2a: Mef2a<tm1Eno>/Mef2a<tm1Eno> PMID:12379849
- Meg3: Meg3<Gt(pGTi)216Gos>/Meg3<+> PMID:17014736; Meg3<Gt(pGTi)216Gos>/Meg3<Gt(pGTi)216Gos> PMID:8903723; Meg3<Gt(pGTi)216Gos>/Meg3<+> PMID:8903723
- Mitf (melanogenesis associated transcription factor): Mitf<Mi>/Mitf<Mi>; Mitf<Mi>/Mitf<Mi> PMID:11930005
- Mmp14: Mmp14<tm1Ski>/Mmp14<tm1Ski> PMID:20727881
- mn: mn/mn
- mneu: mneu/mneu
- Msi2: Msi2<Gt(Ayu21-T2)Imeg>/Msi2<Gt(Ayu21-T2)Imeg> PMID:20639863
- Mut607: Mut607/Mut607
- Mybpc1: Mybpc1<em1Lbmc>/Mybpc1<+>
- Myo5a: Myo5a<d-l20J>/Myo5a<d-l20J> PMID:3141922
- Myo9a: Myo9a<em1Atuf>/Myo9a<em1Atuf> PMID:33412162
- Ndn: Ndn<tm1Stw>/Ndn<+> PMID:10508517; Ndn<tm2Stw>/Ndn<+> PMID:10508517
- Nek1: Nek1<kat>/Nek1<kat> PMID:9070925
- Nipbl: Nipbl<Gt(RRS564)Byg>/Nipbl<+> PMID:19763162
- Nkx2-2: Nkx2-2<tm3Suss>/Nkx2-2<tm3Suss> PMID:21856296
- nm3: nm3/nm3 PMID:14966677
- Noto: Noto<tc>/Noto<tc> PMID:13837681; Noto<tc>/Noto<tc> PMID:15231714; Noto<tm1Gos>/Noto<tm1Gos> PMID:15231714
- Nphp3: Nphp3<pol>/Nphp3<pol>
- Nr3c2: Nr3c2<tm2.1Gsc>/Nr3c2<tm2.1Gsc> PMID:16368758
- Nrg2 (neuregulin 2): Nrg2<tm1Bus>/Nrg2<tm1Bus> PMID:15340081
- Nrp1 (neuropilin 1): Nrp1<tm1Ddg>/Nrp1<tm1Ddg> PMID:12852851
- Nrxn2: Nrxn2<tm3Sud>/Nrxn2<tm3Sud>
- Ntrk3: Ntrk3<tm1Bbd>/Ntrk3<tm1Bbd> PMID:8145824
- Oca2: Oca2<p-17FATWb>/Oca2<p-17FATWb> PMID:8601493
- oh: oh/oh
- Otc: Otc<spf>/Y PMID:5727
- Pgm3: Pgm3<Gt(W037B08)Wrst>/Pgm3<mld1> PMID:17548465
- Phox2b: Phox2b<Dilp1>/Phox2b<Dilp1> PMID:11929848
- Pias4: Pias4<tm1Hwu>/Pias4<tm1Hwu> PMID:15169916
- Pitpna: Pitpna<Gt(OST1152)Lex>/Pitpna<Gt(OST1152)Lex> PMID:12788952
- Pkd1: Pkd1<tm1.1Fqi>/Pkd1<tm1.1Fqi> PMID:18003909
- Plagl1 (pleiomorphic adenoma gene-like 1): Plagl1<tm1Jour>/Plagl1<+> PMID:17084362; Plagl1<Gt(OST181461)Lex>/Plagl1<+> PMID:20167925
- Plcb1: Plcb1<Tg(LGB)56Mbal>/Plcb1<Tg(LGB)56Mbal> PMID:15474310
- ple: ple/ple PMID:2744761
- Plekha1: Plekha1<Gt(ROSA)82Sor>/Plekha1<Gt(ROSA)82Sor> PMID:17143286
- Pmp22: Pmp22<Tr-J>/Pmp22<Tr-J> PMID:6681440
- pnc: pnc/pnc
- Ppargc1b: Ppargc1b<tm1.1Dpk>/Ppargc1b<tm1.1Dpk> PMID:18628400
- Ppp2r5d: Ppp2r5d<Gt(RRG285)Byg>/Ppp2r5d<Gt(RRG285)Byg> PMID:20592205
- Ptger4: Ptger4<tm1Sna>/Ptger4<tm1Sna> PMID:9600059
- Ptgs2: Ptgs2<tm1Unc>/Ptgs2<tm1Unc> PMID:12428686
- Ptpn6: Ptpn6<me-2J>/Ptpn6<me-2J> PMID:1184950
- Reln: Reln<rl-od>/Reln<rl-od> PMID:12399118
- Rfx6: Rfx6<tm1.1(EGFP/cre)Mger>/Rfx6<tm1.1(EGFP/cre)Mger> PMID:20148032
- Rims1: Rims1<tm3.1Sud>/Rims1<tm3.1Sud> PMID:19074017
- Rlf: Rlf<MommeD8>/Rlf<MommeD8> PMID:19099580
- Runx3: Runx3<tm1Yg>/Runx3<tm1Yg> PMID:12093746; Runx3<tm1Yg>/Runx3<tm1Yg> PMID:15514019
- Sall4: Sall4<tm1Brd>/Sall4<+> PMID:17216607
- Schip1: Schip1<Gt(ROSA)77Sor>/Schip1<Gt(ROSA)77Sor> PMID:17143286
- Scn8a: Scn8a<med>/Scn8a<med> PMID:4315332; Scn8a<dmu>/Scn8a<med> PMID:11532991; Scn8a<8J>/Scn8a<8J> PMID:19254928; 1 more
- Sgpl1: Sgpl1<tm1.2Npa>/Sgpl1<tm1.2Npa> PMID:23544080
- Sh3pxd2b: Sh3pxd2b<Gt(GST_1527_E5)Lex>/Sh3pxd2b<Gt(GST_1527_E5)Lex> PMID:20137777
- Sirt1: Sirt1<tm1.1Ygu>/Sirt1<tm1.1Ygu> PMID:17201918
- Slc11a2: Slc11a2<mk>/Slc11a2<mk> PMID:5427253
- Slc23a1: Slc23a1<tm1Mlev>/Slc23a1<+> PMID:20200446
- Slc34a1: Slc34a1<tm1Hten>/Slc34a1<tm1Hten> PMID:9560283
- Slc37a4: Slc37a4<tm1Jyc>/Slc37a4<tm1Jyc> PMID:12925567
- Slc38a4: Slc38a4<em#Smtb>/Slc38a4<+> PMID:31570606; Slc38a4<em#Smtb>/Slc38a4<em#Smtb> PMID:31570606
- Slc9a1: Slc9a1<swe>/Slc9a1<swe> PMID:9335342
- Smad1: Smad1<tm1Rjle>/Smad1<+> PMID:15899870
- Smarcc2: Smarcc2<tm1.1Grc>/Smarcc2<tm1.1Grc>
- Snrk: Snrk<tm1Hxu>/Snrk<tm1Hxu> PMID:29298809
- Snrpn: Snrpn<tm2Alb>/Snrpn<+> PMID:11431693
- Sox2: Sox2<lcc>/Sox2<tm1Rlb> PMID:15846349
- Sox3: Sox3<tm1Rlb>/Sox3<tm1Rlb> PMID:14981518
- Spta1: Spta1<ihj>/Spta1<ihj>
- stu: stu/stu PMID:7470926
- T: T<c>/T<+> PMID:5906493
- Tal: Tal/Tal<+>; Tal/Tal
- Tbx1: Tbx1<tm1Bld>/Tbx1<+> PMID:16696966; Tbx1<tm1(Fgf8)Vite>/Tbx1<+> PMID:16696966
- Tcf3: Tcf3<tm2Wein>/Tcf3<tm2Wein> PMID:9584174
- Tet2: Tet2<Gt(Ayu17-449)Imeg>/Tet2<Gt(Ayu17-449)Imeg> PMID:18288583
- Tfcp2l1: Tfcp2l1<tm1.1Sjt>/Tfcp2l1<tm1.1Sjt> PMID:17079272
- Tgfb1: Tgfb1<tm1N>/Tgfb1<tm1N> PMID:11168809; Tgfb1<tm1Jmu>/Tgfb1<tm1Jmu> PMID:17353357
- Tie1: Tie1<tm1Scba>/Tie1<tm1Scba> PMID:20223757
- Tiparp: Tiparp<Gt(ROSA)79Sor>/Tiparp<Gt(ROSA)79Sor> PMID:17143286
- tk: tk/tk
- Tmem67: Tmem67<tm1Dgen>/Tmem67<tm1Dgen> PMID:23283079
- Tmgc19: Tmgc19/Tmgc19<+>; Tmgc19/Tmgc19
- tmgc32: tmgc32/tmgc32
- Tns3: Tns3<Gt(XK294)Byg>/Tns3<Gt(XK294)Byg> PMID:15733665
- tsl: tsl/tsl
- Ttc7: Ttc7<hea>/Ttc7<hea> PMID:15155459
- Tulp3: Tulp3<m1Kflj>/Tulp3<m1Kflj> PMID:30799240
- Ube3a: Ube3a<tm1Alb>/Ube3a<tm1Alb> PMID:9808466
- Uox: Uox<in>/Uox<in> PMID:11474184
- Vamp1: Vamp1<lew>/Vamp1<lew> PMID:17102983
- Vamp2: Vamp2<tm1(cre/ERT)Nat>/Vamp2<tm1(cre/ERT)Nat> PMID:19116659
- Vcam1: Vcam1<tm2Roml>/Vcam1<tm2Roml> PMID:9322371
- Wasf1: Wasf1<tm1Jsco>/Wasf1<tm1Jsco> PMID:12578964
- Zic5: Zic5<tm1Jaru>/Zic5<tm1Jaru> PMID:15136147

Phenotype: postnatal lethality
premature death anytime between the neonatal period and weaning age (Mus: P1 to approximately 3 weeks of age)
Identifier: MP:0002082
Synonyms: juvenile lethality; postnatal death; survival: postnatal lethality
Parent terms: is a lethality during fetal growth through weaning
Child terms with annotated genes: postnatal lethality, complete penetrance (465); postnatal lethality, incomplete penetrance (700)
